# congenital disorder of deglycosylation

Organism: Xenopus tropicalis
Source: Alliance of Genome Resources disease annotations
Evidence codes: IEA electronic annotation

A carbohydrate metabolic disorder that is charactized mutations resulting in malfunction impacting the addition of glycans to proteins.

Associated genes (1):
- ngly1 (N-glycanase 1): implicated via orthology, IEA based on ngly1 (Dre)

Further genes annotated to more specific terms (1):
man2c1

Identifier: DOID:0060991
Synonyms: congenital disorders of deglycosylation
Parent terms: is a carbohydrate metabolic disorder
Child terms with annotated genes: congenital disorder of deglycosylation 1 (1); congenital disorder of deglycosylation 2 (1)
